Organism: Homo sapiens
Source: miEAA, miRTarBase mature

microRNAs (35):
hsa-miR-7159-5p hsa-miR-421 hsa-miR-499b-3p hsa-miR-877-3p hsa-miR-223-5p hsa-miR-124-3p hsa-miR-3978 hsa-miR-1229-3p hsa-miR-676-5p hsa-miR-484 hsa-miR-3613-3p hsa-miR-6802-5p hsa-miR-3924 hsa-miR-124-5p hsa-miR-4639-3p hsa-miR-19b-3p hsa-miR-4796-3p hsa-miR-6815-5p hsa-miR-4255 hsa-miR-499a-3p hsa-miR-3691-5p hsa-miR-744-5p hsa-miR-3165 hsa-miR-548az-5p hsa-miR-4764-5p
hsa-miR-6794-3p hsa-miR-6865-5p hsa-miR-18a-5p hsa-miR-511-3p hsa-miR-505-3p hsa-miR-18b-5p hsa-miR-548t-5p hsa-miR-4735-3p hsa-miR-335-5p hsa-miR-182-5p

microRNA set: TSC22D3
